# GO0009143 nucleoside triphosphate catabolic process

Organism: Mus musculus
Source: miEAA, miRWalk GO mature

microRNAs (1):
mmu-miR-223-3p
